Organism: Homo sapiens
Source: Enrichr library Disease Signatures from GEO up 2014
Set type: genes differentially expressed in disease samples or models against controls
Resource: http://www.ncbi.nlm.nih.gov/geo/

Genes (300):
ABCB7, ACBD5, ACTN2, ACTR3B, AEBP1, AGBL2, AGPAT5, AKAP11, ALDH2, AMZ2, AMZ2P1, ANAPC16, ANKIB1, ANXA5, APPL1, ARHGAP21, ARRDC3, ATG9A, ATP5IF1, BAG3, BEND4, BEND5, BIRC2, BTAF1, C9orf85,
CALCOCO2, CAMSAP2, CARNMT1, CASP8AP2, CCDC124, CCDC125, CCDC90B, CCNA1, CD99, CDC34, CDON, CEL, CMAS, CNNM2, CNOT6L, CNTNAP1, COG5, COL4A1, COX20, CPNE8, CRBN, CRYBG3, CRYZL1, CSGALNACT2, CTBS,
CTTN, CWF19L2, DDHD2, DDX21, DGCR6, DIP2A, DONSON, DPY19L2P2, DSC2, DUSP3, DYNLT1, EEF2, EID2B, EIF2B1, ELP3, EMC2, EML2, EML6, EPHX3, EPS15, ERP29, EXOC1, F3, FABP1, FAM135A,
FAM135B, FAM174A, FAM8A1, FBXO25, FGFR1OP2, FIGN, GABARAP, GABARAPL2, GADD45A, GADD45B, GLS, GNAI1, GNB1, GNB4, GOLGA4, GOPC, GPR155, GPX3, HACE1, HELQ, HEXB, HLA-B, HLTF, HMOX1, HSCB,
HSDL1, HSPA9, ILK, IPMK, IQGAP2, JAZF1, JOSD2, KBTBD7, KCNA3, KCNH4, KGD4, KIAA1191, KIAA2013, KLF10, KLF6, KLHL7, KPNA5, KRAS, KRT8P12, KRTAP1-1, LAMP2, LCMT1, LCOR, LCORL, LDHA,
LINC00294, LINC00526, LIX1L, LNPK, LOC100507165, LOC100507507, LRIF1, LRIG2, LRRC58, LTAP1, LVRN, LYG1, LYSMD3, LZTS2, MAP1LC3B, MAPK15, MBD5, MBOAT2, MCMBP, MEF2C, MKLN1, MKRN2, MMAA, MOAP1, MORC2,
MOS, MPST, MRI1, MTX3, NBEA, NDN, NEK7, NEU1, NFE2L1, NIPAL3, NOL7, NOTCH2NLA, NPEPPS, NR2E1, NR2F2-AS1, NR3C1, NSD3, NUDT7, NUP58, NUP62, OBSL1, OPTN, PALS1, PANK3, PCF11,
PCMTD2, PDLIM7, PEA15, PEBP1, PGM1, PGM2, PHTF2, PIGY, PIK3CA, PIP4P2, PISD, PJA2, PLAAT3, PLOD2, PNMA2, POU6F1, PRDX4, PRPSAP2, PRR3, RAB14, RAB21, RAB27A, RAB33B, RAB3IP, REPS1,
RHOQ, RNASE4, RNF103, RNF182, RPL30, RPL31, RPL35A, RPL39, RPL39L, RPL41, RPL7, RPL9, RPLP0, RPS13, RPS18, RPS25, RRAGA, RRAGC, RUFY3, SC5D, SCN1A, SDE2, SEC11A, SEC61G, SERINC3,
SERPINA3, SIAH1, SLC16A1, SLC19A2, SLC25A43, SLC35F3, SLC44A1, SLC9B1, SMURF1, SNAP25, SNHG5, SNRNP48, SNTA1, SOS1-IT1, SPESP1, SPMIP4, SREK1IP1, ST6GALNAC2, ST8SIA1, STAG2, STOM, STX7, STXBP1, TBC1D23, TCAF2,
TCP10L3, TEFM, TLCD3A, TMEM39A, TMEM45A, TMEM87B, TMEM9, TMOD3, TOMM20, TPT1, TRPS1, TSLIG2, TTC3, UAP1, UBA5, UBA6, UBE2B, UFM1, UFSP2, ULBP2, UNC5CL, USP30, VPS26B, VPS35, VPS37A,
WAC, WARS2, WDCP, WDR33, WDR41, XYLT1, ZC3H3, ZCCHC7, ZFAND1, ZFP82, ZHX1, ZNF12, ZNF197, ZNF230, ZNF24, ZNF329, ZNF383, ZNF394, ZNF404, ZNF555, ZNF558, ZNF654, ZNF84, ZNF883, ZP4

Gene list: Hypoxia GSE4483
Study: GSE4483
